# lin-61 (Protein lin-61)

Organism: Caenorhabditis elegans
Source: TransmiR v3, ChIP-seq

Level 1: binding at a predicted promoter (29):
cel-mir-5547, cel-mir-1817, cel-mir-8200, cel-mir-4937, cel-mir-8187, cel-mir-4932, cel-mir-2208a, cel-mir-229, cel-mir-64, cel-mir-794, cel-mir-1830, cel-mir-78, cel-mir-1832b, cel-mir-65, cel-mir-796, cel-mir-66, cel-mir-1828, cel-mir-8195, cel-mir-1832a, cel-mir-4927, cel-mir-4935, cel-lin-4, cel-mir-239a, cel-let-7, cel-mir-2215,
cel-mir-5593-2, cel-mir-356a, cel-mir-243, cel-mir-249

Level 2: binding at a promoter supported by high-throughput data (8):
cel-mir-2207 cel-mir-35 cel-mir-36 cel-mir-37 cel-mir-38 cel-mir-39 cel-mir-40 cel-mir-41
